Set: LYN
Organism: Homo sapiens
Source: Enrichr library KEA 2015
Set type: substrates of a kinase
Resource: http://amp.pharm.mssm.edu/Enrichr

Genes (82):
ABL1, ARFGAP2, BCR, BTK, CASP8, CD19, CD33, CD5, CD79A, CD79B, CDK1, CDK4, CDKN1B, CEACAM1, CSF2RB, CSNK2A1, DAB1, DAPP1, DBNL, DOK2, EMB, EPOR, ERBB2, FCER1G, FCGR2A,
FCGR2B, FCGR2C, FLT4, FYB1, FYN, GCSAM, GRB10, GRIA2, HCK, HCLS1, INSR, IRS1, KIT, LAIR1, LAT2, LCP2, LPXN, LY96, LYN, MAP2, MAP4K1, MET, MPZL1, NMT1, NTRK2,
PAG1, PDGFRB, PDIA3, PEAK1, PECAM1, PLCG1, PLCG2, PPP1R8, PRKCD, PTEN, PTGS2, PTK2B, PTK6, PTPN6, RAF1, RET, RGS16, SLAMF1, SLC4A1, SNCA, SRC, STAM2, STAT5A, STOML2, SYK,
TBC1D15, TOM1L1, TRIM28, TRPV4, TXK, WAS, ZAP70
